# GO0051135 positive regulation of nk t cell activation

Organism: Homo sapiens
Source: miEAA, miRWalk GO mature

microRNAs (5):
hsa-miR-26b-5p hsa-miR-16-5p hsa-miR-193b-3p hsa-miR-92a-3p hsa-miR-30c-5p
